host-mediated perturbation of viral process
Rattus norvegicus, Gene Ontology annotations

A process in which a host organism alters or subverts a biological process being mediated by a virus with which it is infected.

Identifier: GO:0044788
Synonyms: modulation by host of viral process
Parent terms: is a host-mediated perturbation of symbiont process
Child terms with annotated genes: host-mediated perturbation of viral transcription (22); host-mediated suppression of viral proces (11); host-mediated activation of viral process (33); host-mediated perturbation of viral genome replication (11); host-mediated suppression of viral genome replication (16); host-mediated perturbation of viral RNA genome replication (7)
Aspect: biological process
Evidence codes: IEA electronic annotation; ISO sequence orthology

Genes annotated directly (2):
- Hspa8 (heat shock protein family A (Hsp70) member 8): involved in, IEA; ISO
- Pi4ka (phosphatidylinositol 4-kinase alpha): involved in, ISO

Genes annotated directly: involved in, IEA (4):
- Eea1 (early endosome antigen 1)
- Fasn (fatty acid synthase)
- Haus8l2 (HAUS augmin-like complex, subunit 8 like 2)
- Rab29 (RAB29, member RAS oncogene family)

Further genes annotated to more specific terms (61):
- Anxa2 (annexin A2)
- Apobec3 (apolipoprotein B mRNA editing enzyme catalytic subunit 3)
- Apoe (apolipoprotein E)
- Brd4 (bromodomain containing 4)
- Cav2 (caveolin 2)
- Ccl12 (C-C motif chemokine ligand 12)
- Ccl3 (C-C motif chemokine ligand 3)
- Ccnk (cyclin K)
- Ccnt1 (cyclin T1)
- Cdk9 (cyclin-dependent kinase 9)
- Cfl1 (cofilin 1)
- Chd1 (chromodomain helicase DNA binding protein 1)
- Csf1r (colony stimulating factor 1 receptor)
- Ctdp1 (CTD phosphatase subunit 1)
- Ddx3x (DEAD-box helicase 3, X-linked)
- Ddx56 (DEAD-box helicase 56)
- Eif2ak4 (eukaryotic translation initiation factor 2 alpha kinase 4)
- Ep300 (EP300 lysine acetyltransferase)
- Fbxl2 (F-box and leucine-rich repeat protein 2)
- Fmr1 (fragile X messenger ribonucleoprotein 1)
- Hmga2 (high mobility group AT-hook 2)
- Hmox1 (heme oxygenase 1)
- Hpn (hepsin)
- Ifi27 (interferon, alpha-inducible protein 27)
- Ifng (interferon gamma)
- Igf2r (insulin-like growth factor 2 receptor)
- Inpp5k (inositol polyphosphate-5-phosphatase K)
- Ltf (lactotransferrin)
- Mir221 (microRNA 221)
- Mir222 (microRNA 222)
- Paip1 (poly(A) binding protein interacting protein 1)
- Pc (pyruvate carboxylase)
- Phb1 (prohibitin 1)
- Pik3c3 (phosphatidylinositol 3-kinase, catalytic subunit type 3)
- Pou2f3 (POU class 2 homeobox 3)
- Ppib (peptidylprolyl isomerase B)
- Ppp1r15a (protein phosphatase 1, regulatory subunit 15A)
- Prkn (parkin RBR E3 ubiquitin protein ligase)
- Psmc3 (proteasome 26S subunit, ATPase 3)
- Rest (RE1-silencing transcription factor)
- Samhd1 (SAM and HD domain containing deoxynucleoside triphosphate triphosphohydrolase 1)
- Smarca4 (SWI/SNF related BAF chromatin remodeling complex subunit ATPase 4)
- Smarcb1 (SWI/SNF related BAF chromatin remodeling complex subunit B1)
- Smc5 (structural maintenance of chromosomes 5)
- Smc6 (structural maintenance of chromosomes 6)
- Snw1 (SNW domain containing 1)
- Sp1 (Sp1 transcription factor)
- Stom (stomatin)
- Taf11 (TATA-box binding protein associated factor 11)
- Tardbp (TAR DNA binding protein)
- Tbc1d20 (TBC1 domain family, member 20)
- Tfap4 (transcription factor AP-4)
- Tmem41b (transmembrane protein 41B)
- Vapa (VAMP associated protein A)
- Vapb (VAMP associated protein B and C)
- Ythdc2 (YTH N6-methyladenosine RNA binding protein C2)
- Zc3h12a (zinc finger CCCH type containing 12A)
- Zdhhc20 (zDHHC palmitoyltransferase 20)
- Zfp639 (zinc finger protein 639)
- Zfyve1 (zinc finger FYVE-type containing 1)
- Znrd2 (zinc ribbon domain containing 2)
